# sclerotome

Organism: Danio rerio
Source: Alliance of Genome Resources curated wild-type expression
Aspect: zebrafish anatomy

Portion of somite that gives rise to skeletal elements.

Genes expressed here (31):
- angptl1a (angiopoietin like 1a): (Segmentation:26+ somites, RNA in situ) PMID:15939380
- cspg4 (chondroitin sulfate proteoglycan 4): (Pharyngula:Prim-5, RNA in situ) PMID:32240230
- cxcr4a (C-X-C motif chemokine receptor 4a): (Segmentation:10-13 somites, RNA in situ) PMID:11731248
- foxc1b (forkhead box C1b): (Segmentation:14-19 somites, RNA in situ) PMID:25230933; (Pharyngula:Prim-5, RNA in situ) PMID:30208064; 1 more
- foxd2 (forkhead box D2): (Pharyngula:Prim-5, RNA in situ) PMID:9683740; (Pharyngula:Prim-25, RNA in situ) PMID:9683740; 2 more
- gjc4b (gap junction protein gamma 4b): (Segmentation:10-13 somites, RNA in situ) PMID:19007914; (Segmentation:14-19 somites, RNA in situ) PMID:19007914
- grem1a (gremlin 1a, DAN family BMP antagonist): (Pharyngula:Prim-5, RNA in situ) PMID:15749084; (Pharyngula:Prim-5, RNA in situ) PMID:25429520
- hapln1a (hyaluronan and proteoglycan link protein 1a): (Segmentation:14-19 somites, RNA in situ) PMID:19267601; (Pharyngula:Prim-15, RNA in situ) PMID:19267601; 1 more
- im:6911434 (im:6911434): (Pharyngula:Prim-5, RNA in situ); (Segmentation:26+ somites, RNA in situ); 1 more
- marveld1 (MARVEL domain containing 1): (Segmentation:26+ somites, RNA in situ); (Pharyngula:Prim-5, RNA in situ); 1 more
- nkx3-1 (NK3 homeobox 1): (Segmentation:10-13 somites, RNA in situ) PMID:35388409; (Pharyngula:Prim-5, RNA in situ) PMID:30705153; 1 more
- nkx3-2 (NK3 homeobox 2): (Segmentation:14-19 somites, RNA in situ); (Segmentation:20-25 somites, RNA in situ); 4 more
- nog2 (noggin 2): (Pharyngula:Prim-5, RNA in situ) PMID:25429520
- pax1a (paired box 1a): (Hatching:Long-pec, RNA in situ) PMID:32061871; (Hatching:Long-pec, RNA in situ) PMID:27252540; 4 more
- pax1b (paired box 1b): (Pharyngula:Prim-25, RNA in situ) PMID:32061871; (Hatching:Long-pec, RNA in situ) PMID:32061871; 1 more
- pax9 (paired box 9): (Pharyngula:Prim-5, RNA in situ) PMID:40610405; (Pharyngula:Prim-5, RNA in situ) PMID:8900176; 8 more
- pdgfrb (platelet-derived growth factor receptor, beta polypeptide): (Pharyngula:Prim-5, RNA in situ) PMID:27913637
- pdgfrl (platelet-derived growth factor receptor-like): (Segmentation:26+ somites, RNA in situ); (Pharyngula:Prim-5, RNA in situ); 1 more
- plod1a (procollagen-lysine, 2-oxoglutarate 5-dioxygenase 1a): (Pharyngula:Prim-5, RNA in situ) PMID:17056240
- plod2 (procollagen-lysine, 2-oxoglutarate 5-dioxygenase 2): (Pharyngula:Prim-5, RNA in situ) PMID:17056240
- plod3 (procollagen-lysine, 2-oxoglutarate 5-dioxygenase 3): (Pharyngula:Prim-5, RNA in situ) PMID:16731508
- scube3 (signal peptide, CUB domain, EGF-like 3): (Pharyngula:Prim-5, RNA in situ) PMID:22609552
- shisa2a (shisa family member 2a): (Segmentation:14-19 somites, RNA in situ); (Pharyngula:Prim-5, RNA in situ); 2 more
- smad1 (SMAD family member 1): (Segmentation:14-19 somites, RNA in situ) PMID:10590480; (Pharyngula:Prim-25, RNA in situ) PMID:14736741
- tagln (transgelin): (Pharyngula:Prim-5, RNA in situ) PMID:27913637
- tgfbi (transforming growth factor, beta-induced): (Segmentation:14-19 somites, RNA in situ); (Segmentation:26+ somites, RNA in situ); 2 more
- twist1a (twist family bHLH transcription factor 1a): (Segmentation:14-19 somites, RNA in situ) PMID:19565261; (Segmentation:14-19 somites, RNA in situ) PMID:19007914; 5 more
- twist1b (twist family bHLH transcription factor 1b): (Segmentation:14-19 somites, RNA in situ) PMID:25230933; (Segmentation:14-19 somites, RNA in situ) PMID:17685477; 5 more
- twist2 (twist2): (Segmentation:20-25 somites, RNA in situ) PMID:20018846; (Segmentation:20-25 somites, RNA in situ) PMID:17567594; 3 more
- uncx4.1 (Unc4.1 homeobox (C. elegans)): (Pharyngula:Prim-15, RNA in situ) PMID:31193955
- vcanb (versican b): (Pharyngula:Prim-15, RNA in situ) PMID:19267601; (Pharyngula:Prim-15, RNA in situ) PMID:15003632; 3 more

Identifier: ZFA:0001080
Synonyms: sclerotomes
Parent terms: is a anatomical entity; is a portion of tissue
